# glycerophosphocholine cholinephosphodiesterase activity

Organism: Xenopus laevis
Source: Gene Ontology annotations
Aspect: molecular function
Evidence codes: IEA electronic annotation; ISS sequence or structural similarity

Catalysis of the reaction: sn-glycero-3-phosphocholine + H2O = choline phosphate + glycerol + H+.

Genes annotated directly (1):
- enpp6.L (ectonucleotide pyrophosphatase/phosphodiesterase 6 L homeolog): enables, IEA; ISS

Identifier: GO:0047390
Parent terms: is a phosphoric diester hydrolase activity
